cerebral cortex intermediate zone (part 3 of 3)
Mus musculus, Alliance of Genome Resources curated wild-type expression

Identifier: EMAPA:32712
Parent terms: part of cerebral cortex
Aspect: anatomical structure

Genes expressed here, continued:
- Lrch2 (leucine-rich repeats and calponin homology (CH) domain containing 2): (TS22, RNA in situ) PMID:34321999
- Hspa8: (TS22, RNA in situ) PMID:34321999
- Porcn: (TS22, RNA in situ) PMID:34321999
- Acap3 (ArfGAP with coiled-coil, ankyrin repeat and PH domains 3): (TS22, RNA in situ) PMID:34321999
- Runx1t1: (TS22, RNA in situ) PMID:34321999
- Thbs1: (TS24, RNA in situ) PMID:20436479; (TS22, RNA in situ) PMID:20436479; 1 more
- Tnrc6a: (TS22, RNA in situ) PMID:34321999
- Abcd3: (TS22, RNA in situ) PMID:34321999
- Mir344b: (TS23, RNA in situ) PMID:27034842; (TS21, RNA in situ) PMID:27034842
- Aff2: (TS22, RNA in situ) PMID:34321999
- Rax: (TS22, RNA in situ) PMID:20436479; (TS20, RNA in situ) PMID:20436479; 1 more
- Lingo1: (TS24, immunohistochemistry) PMID:18186492; (TS27, immunohistochemistry) PMID:18186492
- Dipk2a: (TS22, RNA in situ) PMID:21862448; (TS23, RNA in situ) PMID:21862448
- Kdm4a: (TS22, RNA in situ) PMID:30186101; (TS22, RNA in situ) PMID:34321999
- Serinc5: (TS22, RNA in situ) PMID:34321999
- Etv5: (TS22, RNA in situ) PMID:34321999
- Lncenc1: (TS22, knock-in reporter) PMID:26034286
- Otud4: (TS22, RNA in situ) PMID:35830814; (TS25, RNA in situ) PMID:35830814
- Pbx1: (TS22, RNA in situ) PMID:34321999; (TS22, RNA in situ) PMID:20436479; 2 more
- Ezh2: (TS24, immunohistochemistry) PMID:26499080; (TS22, immunohistochemistry) PMID:26499080; 2 more
- Atat1: (TS22, RNA in situ) PMID:34321999
- Ube2e1: (TS22, RNA in situ) PMID:22783725; (TS24, RNA in situ) PMID:22783725
- Sox11: (TS22, RT-PCR) PMID:21873192; (TS20, RNA in situ) PMID:20436479; 4 more
- Mgat5b: (TS23, RNA in situ) PMID:22715095
- Rbfox2: (TS22, RNA in situ) PMID:39532536; (TS22, RNA in situ) PMID:34321999; 2 more
- Kirrel3: (TS22, RNA in situ) PMID:34321999
- Prdm8: (TS21, immunohistochemistry) PMID:19616129; (TS26, immunohistochemistry) PMID:19616129; 3 more
- Srgap2: (TS24, RNA in situ) PMID:19137586; (TS21, RNA in situ) PMID:19137586
- Mbtd1: (TS22, RNA in situ) PMID:30186101; (TS22, RNA in situ) PMID:34321999
- Cxcr4 (C-X-C motif chemokine receptor 4): (TS21, RNA in situ) PMID:15661637; (TS25, RNA in situ) PMID:11983855; 2 more
- Zic2: (TS20, RNA in situ) PMID:20436479; (TS22, RNA in situ) PMID:20436479; 1 more
- Plp1: (TS25, immunohistochemistry) PMID:12966208
- Adnp: (TS22, RNA in situ) PMID:34321999
- Il1rap: (TS20, RNA in situ) PMID:20436479; (TS24, RNA in situ) PMID:20436479; 1 more
- Ctnnd2: (TS23, immunohistochemistry) PMID:10753311; (TS26, RNA in situ) PMID:10753311; 1 more
- Oprl1: (TS24, RNA in situ) PMID:20436479; (TS20, RNA in situ) PMID:20436479; 2 more
- Peli1: (TS22, RNA in situ) PMID:34321999
- Cnr1: (TS22, RNA in situ) PMID:34321999; (TS24, immunohistochemistry) PMID:18973587; 2 more
- Nhlh2: (TS20, RNA in situ) PMID:20436479; (TS24, RNA in situ) PMID:20436479; 1 more
- Foxg1: (TS24, RNA in situ) PMID:20436479; (TS20, RNA in situ) PMID:20436479; 2 more
- Nicn1: (TS22, RNA in situ) PMID:34321999
- Ddr1: (TS22, RNA in situ) PMID:34321999
- Osbpl5: (TS22, RNA in situ) PMID:34321999
- Igfbp5 (insulin-like growth factor binding protein 5): (TS22, RNA in situ) PMID:20436479; (TS24, RNA in situ) PMID:20436479; 1 more
- Emx1: (TS20, RNA in situ) PMID:8743751; (TS22, RNA in situ) PMID:8743751; 3 more
- Ranbp9: (TS22, RNA in situ) PMID:34321999
- Klhdc4: (TS22, RNA in situ) PMID:34321999
- Mir223: (TS24, RNA in situ) PMID:23946414
- Akt3: (TS22, RNA in situ) PMID:34321999
- Chd6: (TS22, RNA in situ) PMID:30186101; (TS22, RNA in situ) PMID:34321999
- Dkk3: (TS24, RNA in situ) PMID:20436479; (TS22, RNA in situ) PMID:20436479; 1 more
- Nsdhl: (TS27, immunohistochemistry) PMID:19631568
- Igsf1: (TS20, RNA in situ) PMID:20436479; (TS24, RNA in situ) PMID:20436479; 1 more
- Foxb1: (TS20, RNA in situ) PMID:20436479; (TS24, RNA in situ) PMID:20436479; 1 more
- Kcna2: (TS24, RNA in situ) PMID:20436479; (TS20, RNA in situ) PMID:20436479; 1 more
- Srgap1: (TS21, RNA in situ) PMID:19137586; (TS22, RNA in situ) PMID:19137586; 1 more
- Stard3: (TS22, RNA in situ) PMID:34321999
- Atxn10: (TS22, RNA in situ) PMID:34321999
- Farp2: (TS25, RNA in situ) PMID:12935915; (TS24, RNA in situ) PMID:12935915; 2 more
- Actl6b: (TS22, RNA in situ) PMID:30186101; (TS22, RNA in situ) PMID:34321999
- Plcl1: (TS22, RNA in situ) PMID:34321999
- Grn (granulin): (TS23, knock-in reporter) PMID:20737593; (TS23, immunohistochemistry) PMID:20737593
- Isl1: (TS22, RNA in situ) PMID:20436479; (TS20, RNA in situ) PMID:20436479; 1 more
- Epdr1: (TS20, RNA in situ) PMID:20436479; (TS24, RNA in situ) PMID:20436479; 1 more
- Tle4 (transducin-like enhancer of split 4): (TS22, immunohistochemistry) PMID:9572356
- Tcaf1: (TS22, RNA in situ) PMID:34321999
- Acvr1b: (TS22, RNA in situ) PMID:34321999
- Numbl: (TS23, immunohistochemistry) PMID:11807037
- Sema5a (sema domain, seven thrombospondin repeats (type 1 and type 1-like), transmembrane domain (TM) and short cytoplasmic domain, (semaphorin) 5A): (TS22, RNA in situ) PMID:20436479; (TS20, RNA in situ) PMID:20436479; 1 more
- Rgmb (repulsive guidance molecule family member B): (TS24, immunohistochemistry) PMID:23457482; (TS24, RNA in situ) PMID:23457482
- Fzd3 (frizzled class receptor 3): (TS22, RNA in situ) PMID:20436479; (TS24, RNA in situ) PMID:20436479; 1 more
- Pafah1b2: (TS25, RNA in situ) PMID:22522921
- Igsf9 (immunoglobulin superfamily, member 9): (TS26, RNA in situ) PMID:15340157
- Mapk8: (TS24, immunohistochemistry) PMID:12223406; (TS24, western) PMID:12223406; 1 more
- Tgfb1i1 (transforming growth factor beta 1 induced transcript 1): (TS24, RNA in situ) PMID:28935710
- Zyg11b: (TS22, RNA in situ) PMID:34321999
- Mmp24: (TS22, RNA in situ) PMID:34321999
- Bhlhe22: (TS23, RNA in situ) PMID:12175497; (TS22, RNA in situ) PMID:34321999; 1 more
- Tmeff1: (TS22, RNA in situ) PMID:34321999
- Mtf2: (TS22, RNA in situ) PMID:30186101; (TS22, RNA in situ) PMID:34321999
- Rae1 (ribonucleic acid export 1): (TS22, RNA in situ) PMID:34321999
- Fgf15 (fibroblast growth factor 15): (TS20, RNA in situ) PMID:20436479; (TS24, RNA in situ) PMID:20436479; 1 more
- Nnat: (TS22, RNA in situ) PMID:34321999
- Ctnna2: (TS24, western) PMID:16420439; (TS22, RNA in situ) PMID:34321999
- Nt5dc2: (TS23, RNA in situ) PMID:21862448
- Lhx9: (TS20, RNA in situ) PMID:20436479; (TS22, RNA in situ) PMID:20436479; 1 more
- Zfp445: (TS22, RNA in situ) PMID:20436479; (TS20, RNA in situ) PMID:20436479; 1 more
- Cdh4: (TS22, RNA in situ) PMID:34321999; (TS20, RNA in situ) PMID:23720416; 1 more
- Usp46: (TS22, RNA in situ) PMID:34321999
- Xpo1: (TS23, immunohistochemistry) PMID:32008040; (TS21, immunohistochemistry) PMID:32008040
- Mllt11: (TS24, knock-in reporter) PMID:35379703; (TS22, RNA in situ) PMID:34321999; 3 more
- Prkg1: (TS25, immunohistochemistry) PMID:16154207; (TS22, immunohistochemistry) PMID:16154207
- Setd2: (TS24, immunohistochemistry) PMID:34226540; (TS22, immunohistochemistry) PMID:34226540
- Tbx2: (TS22, RNA in situ) PMID:20436479; (TS24, RNA in situ) PMID:20436479; 1 more
- Brd7: (TS22, RNA in situ) PMID:34321999; (TS22, RNA in situ) PMID:30186101
- Plxna4: (TS22, RNA in situ) PMID:21862448; (TS22, RNA in situ) PMID:34321999; 4 more
- Ank2: (TS22, RNA in situ) PMID:34321999
- Gsk3b: (TS25, immunohistochemistry) PMID:20592207
- Unc5d: (TS22, immunohistochemistry) PMID:25456498; (TS23, immunohistochemistry) PMID:29113800; 3 more
- Nol4: (TS22, RNA in situ) PMID:34321999
- Rufy3 (RUN and FYVE domain containing 3): (TS24, RNA in situ) PMID:20436479; (TS20, RNA in situ) PMID:20436479; 2 more
- Strada: (TS25, immunohistochemistry) PMID:20424326
- 2310067E19Rik: (TS22, RNA in situ) PMID:34321999
- Ypel2: (TS20, RNA in situ) PMID:20436479; (TS24, RNA in situ) PMID:20436479; 1 more
- Pak1: (TS23, immunohistochemistry) PMID:19819308; (TS25, immunohistochemistry) PMID:19819308; 4 more
- Emx2: (TS20, RNA in situ) PMID:20436479; (TS22, RNA in situ) PMID:20436479; 1 more
- Chd2: (TS22, RNA in situ) PMID:34321999; (TS22, RNA in situ) PMID:30186101
- Thrsp: (TS24, RNA in situ) PMID:20436479; (TS22, RNA in situ) PMID:20436479; 1 more
- Elp4: (TS22, immunohistochemistry) PMID:19185337
- Dubr: (TS22, RNA in situ) PMID:30186101; (TS22, RNA in situ) PMID:34321999
- Neurod1: (TS22, immunohistochemistry) PMID:27993981; (TS22, RNA in situ) PMID:21862448; 2 more
- Fem1b (fem 1 homolog b): (TS20, RNA in situ) PMID:20436479; (TS22, RNA in situ) PMID:20436479; 1 more
- Nfib: (TS22, RNA in situ) PMID:34321999
- Lcor: (TS20, RNA in situ) PMID:20436479; (TS24, RNA in situ) PMID:20436479; 1 more
- Srf: (TS22, RNA in situ) PMID:20436479; (TS20, RNA in situ) PMID:20436479; 2 more
- Cask: (TS22, RNA in situ) PMID:34321999
- Pcnt: (TS24, immunohistochemistry) PMID:25088364; (TS23, RNA in situ) PMID:16534625; 1 more
- Mfap4: (TS22, RNA in situ) PMID:34321999
- Lmo3: (TS22, RNA in situ) PMID:20436479; (TS24, RNA in situ) PMID:20436479; 1 more
- Mycbp2: (TS22, RNA in situ) PMID:34321999
- Gabarapl1: (TS22, RNA in situ) PMID:34321999
- Gpx2: (TS23, RNA in situ) PMID:21323725; (TS25, RNA in situ) PMID:21323725
- Kif3c: (TS22, RNA in situ) PMID:34321999
- Mvb12b: (TS22, RNA in situ) PMID:34321999
- Kcnk2: (TS25, RNA in situ) PMID:23236211; (TS27, RNA in situ) PMID:23236211; 1 more
- Abcc5: (TS22, RNA in situ) PMID:34321999
- Akap9: (TS22, RNA in situ) PMID:34321999
- Tle3: (TS24, RNA in situ) PMID:8645603
- Nuak1: (TS22, RNA in situ) PMID:34321999
- Kcnd2: (TS22, RNA in situ) PMID:34321999
- Cul5: (TS26, knock-in reporter) PMID:30269386
- Ptk2 (PTK2 protein tyrosine kinase 2): (TS24, immunohistochemistry) PMID:12941275
- Ypel4: (TS20, RNA in situ) PMID:20436479; (TS22, RNA in situ) PMID:20436479; 1 more
- St8sia4: (TS22, RNA in situ) PMID:34321999
- Cdh6 (cadherin 6): (TS25, RNA in situ) PMID:15163631
- Septin14: (TS23, immunohistochemistry) PMID:20181826
- Arg2: (TS22, RNA in situ) PMID:34321999
- Hdac1 (histone deacetylase 1): (TS22, RNA in situ) PMID:34321999
- Efnb2: (TS27, RNA in situ) PMID:37149633; (TS22, RNA in situ) PMID:34321999; 2 more
- Chrnb2: (TS22, RNA in situ) PMID:34321999
- Mycn: (TS22, RNA in situ) PMID:14624490; (TS22, RNA in situ) PMID:34321999
- Ptprt: (TS22, RNA in situ) PMID:34321999
- Kit: (TS22, RNA in situ) PMID:34321999
- Mib1: (TS22, RNA in situ) PMID:34321999
- Extl3: (TS20, RNA in situ) PMID:15246697; (TS24, RNA in situ) PMID:15246697; 2 more
- Atp1a2 (ATPase, Na+/K+ transporting, alpha 2 polypeptide): (TS24, RNA in situ) PMID:8203495
- Gsk3a: (TS22, RNA in situ) PMID:34321999
- Ly6h: (TS22, RNA in situ) PMID:34321999
- Hs3st4: (TS24, RNA in situ) PMID:15944372
- Arx: (TS21, immunohistochemistry) PMID:12379852; (TS21, RNA in situ) PMID:21368052; 7 more
- Kif5a: (TS22, RNA in situ) PMID:34321999
- Gria2: (TS21, immunohistochemistry) PMID:11675124; (TS23, RNA in situ) PMID:15229646; 1 more
- Eva1c: (TS25, immunohistochemistry) PMID:24040182; (TS27, immunohistochemistry) PMID:24040182
- Cdc42ep4: (TS22, RNA in situ) PMID:34321999
- Mycl: (TS23, RNA in situ) PMID:8657155
- Ppp2ca: (TS22, RNA in situ) PMID:34321999
- Wnt9a: (TS24, RNA in situ) PMID:20436479; (TS20, RNA in situ) PMID:20436479; 1 more
- Ss18l1: (TS22, RNA in situ) PMID:30186101; (TS22, RNA in situ) PMID:34321999
- Arhgef25: (TS22, RT-PCR) PMID:21873192; (TS22, RNA in situ) PMID:34321999
- Pcp4 (Purkinje cell protein 4): (TS22, RNA in situ) PMID:34321999
- Rdh11: (TS22, RNA in situ) PMID:20436479; (TS24, RNA in situ) PMID:20436479; 1 more
- Gad1: (TS22, RNA in situ) PMID:18448089; (TS22, RNA in situ) PMID:20436479; 6 more
- Cyp11a1: (TS26, immunohistochemistry) PMID:14576192
- Sar1b: (TS27, immunohistochemistry) PMID:33002559; (TS26, immunohistochemistry) PMID:33002559; 2 more
- Gng2: (TS22, RNA in situ) PMID:34321999
- Plppr3: (TS22, RNA in situ) PMID:34321999
- Lhx5: (TS24, RNA in situ) PMID:20436479; (TS22, RNA in situ) PMID:20436479; 1 more
- Dbx1: (TS22, RNA in situ) PMID:20436479; (TS24, RNA in situ) PMID:20436479; 1 more
- Suclg2: (TS22, RNA in situ) PMID:34321999
- Ppp2r2b: (TS22, RNA in situ) PMID:34321999
- Smad2: (TS22, RNA in situ) PMID:34321999
- Rtn1: (TS22, RNA in situ) PMID:34321999
- Tmem151a (transmembrane protein 151A): (TS24, RNA in situ) PMID:20436479; (TS22, RNA in situ) PMID:20436479; 1 more
- Sptbn1 (spectrin beta, non-erythrocytic 1): (TS22, RNA in situ) PMID:34321999
- Bdnf (brain derived neurotrophic factor): (TS24, immunohistochemistry) PMID:12798291
- Nacc2 (nucleus accumbens associated 2, BEN and BTB (POZ) domain containing): (TS22, RNA in situ) PMID:34321999
- Map2: (TS22, RNA in situ) PMID:34321999; (TS22, immunohistochemistry) PMID:11588182; 7 more
- Slit2: (TS24, RNA in situ) PMID:20436479; (TS20, RNA in situ) PMID:20436479; 1 more
- Snhg11: (TS24, RNA in situ) PMID:20436479; (TS22, RNA in situ) PMID:20436479; 1 more
- G2e3: (TS24, RNA in situ) PMID:20436479; (TS20, RNA in situ) PMID:20436479; 1 more
- Id4: (TS22, RNA in situ) PMID:20436479; (TS24, RNA in situ) PMID:20436479; 1 more
- Bap1: (TS22, RNA in situ) PMID:34321999
- 6430548M08Rik: (TS22, RNA in situ) PMID:20436479; (TS22, RNA in situ) PMID:34321999; 2 more
- Adgrg1: (TS26, immunohistochemistry) PMID:36453010; (TS24, immunohistochemistry) PMID:36453010
- Mir124a-1: (TS22, RNA in situ) PMID:30578296
- Neurog2: (TS23, RNA in situ) PMID:25191221
- Fzd1: (TS22, RNA in situ) PMID:21862448; (TS24, RNA in situ) PMID:21862448
- Neurod6: (TS23, RNA in situ) PMID:7744035; (TS23, RNA in situ) PMID:15229646; 3 more
- Nrn1: (TS22, RNA in situ) PMID:34321999
- Rc3h2: (TS22, RNA in situ) PMID:34321999
- Trp53inp1: (TS22, RNA in situ) PMID:20436479; (TS22, RNA in situ) PMID:34321999; 2 more
- Fkbp15: (TS26, RNA in situ) PMID:16756961
- Serpini1: (TS22, RNA in situ) PMID:34321999
- Ccdc88c: (TS22, RNA in situ) PMID:34321999
- Phf21b: (TS22, RNA in situ) PMID:34321999; (TS22, immunohistochemistry) PMID:32820037
- Meg3: (TS24, RNA in situ) PMID:16356785
- Edil3: (TS22, RNA in situ) PMID:34321999
- Igf2bp1: (TS24, RNA in situ) PMID:20436479; (TS22, RNA in situ) PMID:20436479; 1 more
- Cnih2: (TS22, RNA in situ) PMID:34321999
- Prpf3: (TS22, RNA in situ) PMID:34321999
- Sbk1: (TS22, RNA in situ) PMID:34321999
- Ppp1r13l: (TS25, RNA in situ) PMID:37284462
- Celf2: (TS22, RT-PCR) PMID:21873192
- Prickle1: (TS23, RNA in situ) PMID:23420014; (TS24, RNA in situ) PMID:23420014
- Neurog1 (neurogenin 1): (TS24, RNA in situ) PMID:20436479; (TS20, RNA in situ) PMID:20436479; 1 more
- Sema6a: (TS20, RNA in situ) PMID:20436479; (TS24, RNA in situ) PMID:20436479; 2 more
- Pak3: (TS20, RNA in situ) PMID:20436479; (TS22, RNA in situ) PMID:20436479; 4 more
- Flot1: (TS22, immunohistochemistry) PMID:21068336
- Arid2: (TS22, RNA in situ) PMID:30186101; (TS22, RNA in situ) PMID:34321999
- Cks2: (TS22, RNA in situ) PMID:21862448
- Tgfbr1: (TS20, RNA in situ) PMID:20436479; (TS24, RNA in situ) PMID:20436479; 1 more
- Mir124a-2: (TS22, RNA in situ) PMID:30578296
- Rmst: (TS20, RNA in situ) PMID:20436479; (TS24, RNA in situ) PMID:20436479; 1 more
- Rcor1: (TS22, RNA in situ) PMID:34321999
- Zfta: (TS20, RNA in situ) PMID:20436479; (TS24, RNA in situ) PMID:20436479; 2 more
- Galnt18: (TS22, RNA in situ) PMID:34321999
- Mmp9: (TS23, RNA in situ) PMID:7493406
- Sanbr: (TS22, RNA in situ) PMID:34321999
- Phc2: (TS22, RNA in situ) PMID:30186101; (TS22, RNA in situ) PMID:34321999; 1 more
- Nfia: (TS22, RNA in situ) PMID:34321999
- Senp3: (TS24, immunohistochemistry) PMID:34988397
- Tcf19: (TS24, RNA in situ) PMID:20436479; (TS20, RNA in situ) PMID:20436479; 1 more
- Cntfr: (TS24, RNA in situ) PMID:20436479; (TS22, RNA in situ) PMID:20436479; 1 more
- Pou3f1: (TS22, RNA in situ) PMID:34321999
- Stk33: (TS23, immunohistochemistry) PMID:16176263
- Rab3a: (TS22, RNA in situ) PMID:34321999
- Nrip2: (TS20, RNA in situ) PMID:20436479; (TS22, RNA in situ) PMID:20436479; 1 more
- Llgl1: (TS22, RNA in situ) PMID:34321999
- Lbhd2 (LBH domain containing 2): (TS22, RNA in situ) PMID:20436479; (TS24, RNA in situ) PMID:20436479; 1 more
- Mir124a-3: (TS22, RNA in situ) PMID:30578296
- Grin1: (TS24, RNA in situ) PMID:37311798
- Usp22: (TS22, RNA in situ) PMID:34321999
- Stk24: (TS23, immunohistochemistry) PMID:34518307
- Acvr1: (TS22, RNA in situ) PMID:20436479; (TS24, RNA in situ) PMID:20436479; 1 more
- Dchs1 (dachsous cadherin related 1): (TS22, RNA in situ) PMID:34321999
- Golga4: (TS22, RNA in situ) PMID:34321999
- Tfdp2: (TS22, RNA in situ) PMID:34321999
- Ltbp1: (TS20, RNA in situ) PMID:20436479; (TS22, RNA in situ) PMID:20436479; 1 more
- Pou3f2: (TS23, immunohistochemistry) PMID:9106466; (TS22, RNA in situ) PMID:34321999; 3 more
- Cdh18: (TS24, RNA in situ) PMID:22102170
- Gpx3: (TS23, RNA in situ) PMID:21948268
- Pam: (TS22, RT-PCR) PMID:21873192; (TS22, RNA in situ) PMID:34321999
- Sdccag8: (TS21, knock-in reporter) PMID:25088364; (TS24, immunohistochemistry) PMID:25088364; 3 more
- Igsf8: (TS23, RNA in situ) PMID:12595239
- Tmem35a: (TS22, RNA in situ) PMID:34321999
- Cxcl12: (TS20, RNA in situ) PMID:15661637; (TS22, RNA in situ) PMID:24718993; 9 more
- Magel2: (TS22, RNA in situ) PMID:20436479; (TS20, RNA in situ) PMID:20436479; 1 more
- Gpm6a: (TS22, RNA in situ) PMID:34321999; (TS23, immunohistochemistry) PMID:1286213; 3 more
- Efnb1: (TS24, immunohistochemistry) PMID:11306625; (TS24, immunohistochemistry) PMID:8947026; 5 more
- Dlx2: (TS24, RNA in situ) PMID:20436479; (TS24, immunohistochemistry) PMID:7965042; 6 more
- Sin3a: (TS24, immunohistochemistry) PMID:27399968; (TS22, immunohistochemistry) PMID:27399968; 1 more
- 4921524J17Rik: (TS20, RNA in situ) PMID:20436479; (TS22, RNA in situ) PMID:20436479; 1 more
- Lrp8: (TS24, immunohistochemistry) PMID:12586425
- Tnfaip1: (TS22, immunohistochemistry) PMID:25888806
- Ank3 (ankyrin 3, epithelial): (TS22, RNA in situ) PMID:34321999
- Dpysl3: (TS22, RNA in situ) PMID:34321999
- Foxp4: (TS22, RNA in situ) PMID:14516685; (TS22, RNA in situ) PMID:34321999
- Gdf10: (TS20, RNA in situ) PMID:20436479; (TS22, RNA in situ) PMID:20436479; 1 more
- Tmcc3: (TS20, RNA in situ) PMID:20436479; (TS22, RNA in situ) PMID:20436479; 1 more
- Opcml (opioid binding protein/cell adhesion molecule-like): (TS24, RNA in situ) PMID:34599206
- Ncoa6: (TS22, RNA in situ) PMID:30186101; (TS22, RNA in situ) PMID:34321999
- Pdgfc: (TS24, immunohistochemistry) PMID:11744381
- Mark2: (TS24, immunohistochemistry) PMID:18509032; (TS22, RNA in situ) PMID:18509032
- Unc5a: (TS24, RNA in situ) PMID:23457482
- Rnf217 (ring finger protein 217): (TS22, RNA in situ) PMID:34321999
- Epha4: (TS23, immunohistochemistry) PMID:14516691
- Zfp599: (TS22, RNA in situ) PMID:34321999
- Msi1: (TS21, immunohistochemistry) PMID:14643685
- Nav1: (TS22, RNA in situ) PMID:15797708; (TS22, RNA in situ) PMID:34321999
- Dennd11: (TS22, RNA in situ) PMID:34321999
- Mirlet7d (microRNA let7d): (TS24, RNA in situ) PMID:31653921
- Ctnnb1: (TS22, RNA in situ) PMID:20436479; (TS22, RNA in situ) PMID:34321999; 2 more
- Zmiz2: (TS22, RNA in situ) PMID:34321999
- Zbtb18: (TS22, immunohistochemistry) PMID:28506232; (TS22, RNA in situ) PMID:34321999
- Ascl1: (TS23, immunohistochemistry) PMID:16766700
- Pex5: (TS22, RNA in situ) PMID:34321999
- Sox4: (TS24, RNA in situ) PMID:20436479; (TS20, RNA in situ) PMID:20436479; 1 more
- Arhgdig: (TS24, RNA in situ) PMID:16054116; (TS27, RNA in situ) PMID:16054116
- Lmo1 (LIM domain only 1): (TS22, RNA in situ) PMID:34321999
- Nrp1: (TS24, RNA in situ) PMID:21862448; (TS26, immunohistochemistry) PMID:22683681; 5 more
- Rab23: (TS25, immunohistochemistry) PMID:29420702; (TS23, immunohistochemistry) PMID:29420702
- Trp53: (TS22, immunohistochemistry) PMID:11040211
- Sema6d: (TS24, RNA in situ) PMID:20436479; (TS20, RNA in situ) PMID:20436479; 4 more
- Wac: (TS27, immunohistochemistry) PMID:37402055; (TS22, immunohistochemistry) PMID:37402055
- Smarca2: (TS26, immunohistochemistry) PMID:23359715
- Nfix: (TS22, RNA in situ) PMID:34321999
- Msx1: (TS22, RNA in situ) PMID:20436479; (TS24, RNA in situ) PMID:20436479; 1 more
- Tbx19: (TS24, RNA in situ) PMID:20436479; (TS20, RNA in situ) PMID:20436479; 1 more
- Mapk14: (TS24, immunohistochemistry) PMID:12223406
- Acvr2b: (TS22, RNA in situ) PMID:34321999
- Pnn: (TS22, immunohistochemistry) PMID:16427813; (TS21, immunohistochemistry) PMID:16427813; 4 more
- Shcbp1: (TS22, RNA in situ) PMID:20436479; (TS24, RNA in situ) PMID:20436479; 1 more
- Mims2: (TS22, RT-PCR) PMID:21873192
- Hmgb1: (TS24, immunohistochemistry) PMID:12609598
- Svet1: (TS27, RNA in situ) PMID:11493521; (TS26, RNA in situ) PMID:21673655; 1 more
- Nme1: (TS22, RNA in situ) PMID:17033939
- Gtf2i: (TS22, RNA in situ) PMID:34321999
- Ube2d1: (TS22, RNA in situ) PMID:34321999
- Lef1: (TS20, RNA in situ) PMID:20436479; (TS22, RNA in situ) PMID:20436479; 1 more
- Dlx1: (TS22, RNA in situ) PMID:12379852; (TS22, RNA in situ) PMID:20436479; 3 more
- Capn7: (TS20, RNA in situ) PMID:20436479; (TS22, RNA in situ) PMID:20436479; 1 more
- Rcc2: (TS22, RNA in situ) PMID:34321999
- Ap1m2: (TS27, RNA in situ) PMID:11591131
- 9130024F11Rik: (TS22, RNA in situ) PMID:34321999
- Tmem229b (transmembrane protein 229B): (TS22, RNA in situ) PMID:34321999
- Axin1: (TS23, immunohistochemistry) PMID:21940452; (TS24, RNA in situ) PMID:20436479; 4 more
- Nr1d1: (TS20, RNA in situ) PMID:20436479; (TS22, RNA in situ) PMID:20436479; 1 more
- Sox14 (SRY (sex determining region Y)-box 14): (TS24, RNA in situ) PMID:20436479; (TS22, RNA in situ) PMID:20436479; 1 more
- Adgrl1: (TS26, immunohistochemistry) PMID:36453010
- Chga: (TS22, RNA in situ) PMID:34321999
- Mir543: (TS23, RNA in situ) PMID:24614228; (TS21, RNA in situ) PMID:24614228; 1 more
- Mllt3 (myeloid/lymphoid or mixed-lineage leukemia; translocated to, 3): (TS24, RNA in situ) PMID:19000783; (TS22, RNA in situ) PMID:30186101; 2 more
- Nfasc: (TS22, RNA in situ) PMID:34321999
- Exoc4: (TS22, RNA in situ) PMID:34321999
